Organism: Drosophila melanogaster
Source: FlyEnrichr library GO Biological Process GeneRIF Predicted zscore
Set type: genes predicted for the term from their co-expression with genes already linked to it

Genes (17):
- Inx2 (Innexin 2)
- Wnt5 (Wnt oncogene analog 5)
- XNP (XNP)
- CtBP (C-terminal Binding Protein)
- ptc (patched)
- shg (shotgun)
- Chro (Chromator)
- pzg (putzig)
- Lam (Lamin)
- Tollo (tollo)
- pod1 (pod1 coronin)
- Ino80 (INO80 complex subunit)
- Src42A (Src oncogene at 42A)
- gro (groucho)
- jumu (jumeau)
- Cap-D2 (CAP-D2 condensin subunit)
- ihog (interference hedgehog)

Set: proteolysis (GO:0006508)
